GO term: regulation of barbed-end actin filament capping
Species: Canis lupus familiaris
Database: Gene Ontology annotations
Description: Any process that modulates the frequency, rate or extent of barbed-end actin filament capping.
Identifier: GO:2000812
Synonyms: regulation of barbed-end actin capping activity; regulation of barbed-end F-actin capping activity; regulation of plus-end actin filament capping activity; regulation of plus-end F-actin capping activity
Parent terms: is a regulation of actin filament polymerization; is a regulation of actin filament depolymerization
Regulates: regulates barbed-end actin filament capping
Child terms with annotated genes: negative regulation of barbed-end actin filament capping (2)
Aspect: biological process
Evidence codes: IBA biological aspect of ancestor; ISS sequence or structural similarity

Genes annotated directly (1):
- MTPN (myotrophin): involved in, IBA; ISS

Further genes annotated to more specific terms (2):
CARMIL1, CRACD
